NESS 0327
Homo sapiens, Probes & Drugs

Targets (4):
- CNR1 (cannabinoid receptor 1): biochemical pActivity 8.38; cellular pActivity 7.74
- CNR2 (cannabinoid receptor 2): biochemical pActivity 7.69; cellular pActivity 7.16
- GSP2: biochemical pActivity 7.68
- RAN (RAN, member RAS oncogene family): biochemical pActivity 12.46
